Disease: primary coenzyme Q10 deficiency 2
Species: Homo sapiens
Database: Rat Genome Database disease ontology annotations
Description: A primary coenzyme Q10 deficiency that has material basis in an autosomal recessive mutation of the PDSS1 gene on chromosome 10p12.1.
Identifier: DOID:0070239
Synonyms: COQ10D2; deafness-encephaloneuropathy-obesity-valvulopathy syndrome; hearing loss-encephaloneuropathy-obesity-valvulopathy syndrome; PDSS1-RELATED CONDITION
Parent terms: is a coenzyme Q10 deficiency disease
Evidence codes: IAGP association of genotype and phenotype

Genes annotated directly (1):
- PDSS1 (decaprenyl diphosphate synthase subunit 1): IAGP from ClinVar; IAGP from OMIM; IAGP from ClinVar PMID:17332895; 4 more
